# TG(18:3(9Z,12Z,15Z)/20:3(5Z,8Z,11Z)/20:5(5Z,8Z,11Z,14Z,17Z))

Organism: Homo sapiens
Source: Harmonizome dataset HMDB Metabolites of Enzymes
Set type: metabolite
Association: protein-metabolite associations by manual literature curation
Measurement: association by literature curation

Genes (34):
APOA1, APOA4, APOA5, APOB, APOC3, APOE, CD36, CEL, CES1, CETP, CPT1A, CPT1B, CPT2, DGAT1, DGAT2, LIPA, LIPC, LIPE, LIPF, LIPG, LPL, MGLL, MOGAT1, MOGAT2, MOGAT3,
MTTP, P4HB, PLB1, PNLIP, PNLIPRP1, PNLIPRP2, PNPLA3, PNPLA4, SLC27A1

Link: http://www.hmdb.ca/metabolites/HMDB55235
